Organism: Macaca mulatta
Source: Gene Ontology annotations
Aspect: biological process
Evidence codes: IBA biological aspect of ancestor; IEA electronic annotation; ISS sequence or structural similarity

Genes annotated directly (6):
- BMPER (BMP binding endothelial regulator): involved in, IBA
- LEP (leptin): involved in, IEA; ISS
- LOC114672186: involved in, IBA
- LOC720791: involved in, IBA
- VASH1 (vasohibin 1): involved in, IBA; IEA
- VASH2 (vasohibin 2): involved in, IEA; IBA

Genes annotated directly: involved in, IEA (16):
- ADGRA2 (adhesion G protein-coupled receptor A2)
- EFNA1 (ephrin A1)
- EGLN1 (egl-9 family hypoxia inducible factor 1)
- EMP2 (epithelial membrane protein 2)
- EPHA2 (EPH receptor A2)
- ETS1 (ETS proto-oncogene 1, transcription factor)
- ITGA5 (integrin subunit alpha 5)
- NF1 (neurofibromin 1)
- PIK3CG (phosphatidylinositol-4,5-bisphosphate 3-kinase catalytic subunit gamma)
- PLXND1 (plexin D1)
- RAPGEF3 (Rap guanine nucleotide exchange factor 3)
- RECK (reversion inducing cysteine rich protein with kazal motifs)
- SP100 (SP100 nuclear antigen)
- TEK (TEK receptor tyrosine kinase)
- TSPAN12 (tetraspanin 12)
- WARS1 (tryptophanyl-tRNA synthetase 1)

Further genes annotated to more specific terms (180):
VEGFA ADGRB1 ECM1 TMIGD2 CXCL8 DLL1 JAK1 PLCG1 ROCK1 NOS3 FOXJ2 PRKCA ITGAD TLR3 ANGPT4 EPN2 RRAS CYP1B1 CCR2 PDE3B ITGB1 TSPAN18 CCR3 SARS1 SMAD1
PDPK1 KRIT1 ADGRB3 FGF2 NINJ1 PTPRM E2F2 RAMP2 HK2 RGCC STAT1 EPN1 FGF18 PLK2 BTG1 EMC10 MYDGF ANGPTL3 ZNF354C CD34 GRN CD160 GAB1 ITGB8 ABL1
AGO2 FYN EPHA1 FASLG MECP2 JMJD8 SEMA6A EMILIN2 SPHK1 HOXA5 ROCK2 C3 MTDH CD40 SPRED1 WNT5A BRCA1 C5 SPARC RHOJ CNMD VEGFC FGF1 PTGIS PML
HGS CD36 IL1B FOXC1 SEMA3E DAB2IP HSPB6 HMOX1 FUT1 A0A1D5R8D2 SEMA4A PGK1 ISL1 FOXC2 ANXA3 IL1A SYNJ2BP JCAD ATF2 LRG1 DSG2 IL10 PPP1R16B SIRT6 PTPN6
CCL11 C5AR1 KLF4 TGFB2 KDR SFRP2 PAK4 ISM1 PF4 TNN SP1 HSPB1 MINAR1 COL4A2 CLIC3 F3 ZNF304 WNK1 NODAL NAXE SPRY2 RELA THBS2 PTK2B PIK3R6
AKT3 CCBE1 PRKCB GREM1 FLT1 IL17F HIF1A JUP THBS1 GATA4 CTNNB1 EFNA3 CDC45 TIE1 TGM2 C3AR1 ECSCR GATA6 PRKD2 COL4A3 AGO1 CDH5 HYAL1 HRG SULF1
CREB3L1 EMILIN1 ATP2B4 THBS4 ALOX5 KLF2 STAB1 MDK CXCL10 SERPINF1 PRKD1 FOXO4 SIRT1 TNMD CHI3L1 XBP1 SMOC2 APLNR GLUL CHRNA7 ZC3H12A GATA2 ADGRB2 TNF CTNND1
HIPK2 PIK3CB SERPINE1 GDF2 APOH

GO term: regulation of angiogenesis
Any process that modulates the frequency, rate or extent of angiogenesis.
Identifier: GO:0045765
Parent terms: is a regulation of anatomical structure morphogenesis; is a regulation of vasculature development
Regulates: regulates angiogenesis
Child terms with annotated genes: negative regulation of angiogenesis (77); positive regulation of angiogenesis (113); regulation of vascular wound healing (6); regulation of sprouting angiogenesis (34); regulation of blood vessel branching (6)
